# L-363

Organism: Homo sapiens
Source: Enrichr library DepMap WG CRISPR Screens Sanger CellLines 2019
Set type: genes whose CRISPR knockout reduces the fitness of a cancer cell line
Resource: https://depmap.org/

Genes (380):
BOD1L1 GTF2H4 TTC4 BIVM SUPT4H1 HSCB ING3 NSMCE1 IER3IP1 PPAT CTU1 FAM3B C2orf76 HNRNPA1 MARCHF5 ZNF404 SUZ12 GYPE COX10 PPIL1 STN1 RIC1 RGPD4 XPO4 MOCS3
NSMCE3 ANG KATNB1 DEFB128 RPS19BP1 TIMM22 MVD DNAJA1 MYBL2 DNAJC2 CDIN1 REV1 ZCRB1 MED1 RNF40 CKS2 DPM1 BRAT1 MEF2C ELP6 WDR55 SMAD7 SLC20A1 FPGS SVBP
PRAMEF2 METTL17 DET1 CHORDC1 TMEM258 SNAP23 NFYB CC2D2B COG1 PIK3C2A NAMPT COG3 HSP90AB1 COX4I1 DNAJC6 CATSPERT DPH6 ACTR8 ELP5 KANSL1 ANP32B ATIC TAF5L DNAJC9 SEL1L
BCS1L ARF6 BAP1 MRPL10 RTEL1 TIMM23 VPS16 BRAP AGAP7P GTF3C5 PRDM1 GTF3C3 ADAP2 PIAS4 MPHOSPH6 CT83 FAM50A ITPK1 NMT1 IL18 POLR1E R3HDM1 GNG11 RMI1 PPCDC
CEP350 SUB1 PLA2G12A NR2C2AP OSBP COCH MORN2 TAF6L CEP55 TADA1 PHC3 STK11 HNRNPA2B1 CXXC1 PSG11 UGT2B15 GNG5 YY1 THRAP3 RTRAF TRAIP FH XRCC3 ATP5F1C RAD51D
DDX39A KIF14 CNOT1 CWF19L2 LSM10 TAF13 THG1L TXNRD1 ZBTB12 RIC8A COG8 GNA11 CFL1 COG7 KIAA0232 PDCL EMC7 MTHFD1 PDCD5 PDS5B PPP4R2 ETFRF1 AP3S1 PPCS ARHGAP11A
LGALS9C YWHAE PTMA COXFA4 HDAC1 TSC2 NELFA PITPNB POLR2M PFN1 ACLY MAPKAP1 DNAJC11 FANCM TEN1 EIF4E2 TRMT6 IMMT FBXO42 ATP5MGL DNMT1 CDK12 SUPT7L MBOAT1 MUC20
MMS19 ATP1B3 NOP2 AP1G1 KAT7 PGAM1 MAFB RIMBP2 UROD PDCL3 ORC5 PGM3 HSP90B1 ELOF1 IPPK CSNK2A1 PAF1 PSG2 CWC25 RTCB DPAGT1 H2BC12 HUS1 DIS3 IQCB1
RGPD2 DHPS MED19 STAG2 SASS6 MED12 GOLT1B ZBTB38 COA5 LAGE3 KRT86 E4F1 GTF2IRD2 CHUK ADAT3 PCDHGA1 TADA2B RAB9A ISCA1 PNISR AIRIM ATXN7L3 SUPT3H NDOR1 SUCLA2
NHLRC2 LSM12 FECH DNM1L BRCA1 TMEM209 NXF2 DDX51 CENATAC PFDN1 NDUFAB1 A1CF GET3 QRSL1 AGAP6 CCDC152 HNRNPA1L2 FTSJ3 MLST8 MSTO1 AKTIP ARHGDIB RFK KCTD9 PFDN5
RFWD3 RMND1 CNOT9 GRAMD2B TCF3 ARHGAP5 UNC50 KBTBD8 RPRD1B ZNF781 RBM44 DICER1 YIPF5 TRMT61A ARFRP1 RWDD4 NRAS DHX33 RHOA INO80B GCLC DLST CTAG1B CMC2 MBTPS2
FARS2 RITA1 WDR73 CENPO CNGA1 ACAT1 KIAA2013 RPAIN RBSN AIFM1 NOP9 MICOS10 TAF1D INTS15 GABPB1 NFRKB TDO2 PRAC1 MGAT4A MIX23 TMSB4Y BTAF1 EGF CFAP20 G3BP2
MRPS18A MED24 TPRKB ASH2L ALG10B TAF2 H2AZ1 ATP5PD CCNC USP7 DNAJC19 IRF4 VMA22 PIGY ERCC6-PGBD3 TRPM7 SCGB1C1 USP36 BIRC3 RMI2 PSMC5 XRCC2 NMNAT1 MAP1LC3B NT5C
BATF2 PA2G4 ADAMTSL4 TSEN34 GNB1L IGF1R PFDN4 IPCEF1 GFPT1 INTS12 ACTB FEN1 HSPA14 VMA12 PAICS DSEL PIK3CA MED29 TAF8 MRPL27 LSM14A MAPK6 WDR7 MYH9 TOE1
SYVN1 IPO9 CCNYL1 RAB6A COG4 MRGBP KDSR GLRX3 KRTAP10-4 OIP5 TBCC XRN1 DPY30 MITD1 TELO2 AS3MT ANGPTL5 MCL1 TOMM20 H2BC17 ENSA COASY FLCN RNASEK PIK3R4
TADA3 POU2AF1 BMI1 EAPP ATF4
